Organism: Homo sapiens
Source: Alliance of Genome Resources disease annotations
Evidence codes: IEA electronic annotation

Associated genes (3):
- DDX20 (DEAD-box helicase 20): implicated via orthology, IEA based on Gem3 (Dme)
- SMN1 (survival of motor neuron 1, telomeric): implicated via orthology, IEA based on Smn (Dme)
- SMN2 (survival of motor neuron 2, centromeric): implicated via orthology, IEA based on Smn (Dme)

Further genes annotated to more specific terms (2):
- ASAH1 (N-acylsphingosine amidohydrolase 1)
- VPS54 (VPS54 subunit of GARP complex)

Disease: childhood spinal muscular atrophy
A spinal muscular atrophy that is associated with the survival of motor neuron protein in childhood and that has material basis in variation in the SMN gene.
Identifier: DOID:0060160
Synonyms: spinal muscular atrophies of childhood; spinal muscular atrophy 1; spinal muscular atrophy of childhood; survival motor neuron spinal muscular atrophy
Parent terms: is a spinal muscular atrophy; is a Nervous System Heredodegenerative Disorders
Child terms with annotated genes: intermediate spinal muscular atrophy (2); spinal muscular atrophy with progressive myoclonic epilepsy (1); juvenile spinal muscular atrophy (2); Werdnig-Hoffmann disease (3)
